# CTTN

Organism: Homo sapiens
Source: miEAA, NPInter mature

microRNAs (55):
hsa-miR-1-3p, hsa-miR-103a-2-5p, hsa-miR-1224-3p, hsa-miR-1271-5p, hsa-miR-1305, hsa-miR-142-3p, hsa-miR-146a-3p, hsa-miR-149-3p, hsa-miR-151a-3p, hsa-miR-151b, hsa-miR-16-2-3p, hsa-miR-181c-3p, hsa-miR-182-3p, hsa-miR-185-3p, hsa-miR-195-3p, hsa-miR-206, hsa-miR-28-3p, hsa-miR-3139, hsa-miR-3144-3p, hsa-miR-3184-3p, hsa-miR-323b-3p, hsa-miR-330-3p, hsa-miR-335-3p, hsa-miR-338-3p, hsa-miR-34a-3p,
hsa-miR-34c-5p, hsa-miR-374b-3p, hsa-miR-410-3p, hsa-miR-423-5p, hsa-miR-4271, hsa-miR-4275, hsa-miR-4291, hsa-miR-4318, hsa-miR-4325, hsa-miR-449a, hsa-miR-449b-3p, hsa-miR-450a-1-3p, hsa-miR-4644, hsa-miR-493-5p, hsa-miR-542-3p, hsa-miR-545-3p, hsa-miR-548d-3p, hsa-miR-548l, hsa-miR-548n, hsa-miR-548p, hsa-miR-548t-5p, hsa-miR-579-3p, hsa-miR-606, hsa-miR-607, hsa-miR-613,
hsa-miR-644a, hsa-miR-656-3p, hsa-miR-708-3p, hsa-miR-760, hsa-miR-96-3p
